Organism: Homo sapiens
Source: Harmonizome dataset COMPARTMENTS Text-mining Protein Localization Evidence Scores
Set type: cellular component
Association: protein-cellular component associations from automated text-mining of biomedical literature
Measurement: association by text-mining

Genes (7):
- WDR12 (WD repeat domain 12)
- PES1 (pescadillo ribosomal biogenesis factor 1)
- BOP1 (BOP1 ribosomal biogenesis factor)
- EEF2K (eukaryotic elongation factor 2 kinase)
- EIF4EBP1 (eukaryotic translation initiation factor 4E binding protein 1)
- CDKN2A (cyclin dependent kinase inhibitor 2A)
- TP53 (tumor protein p53)

Set: pebow complex
A protein complex that is involved in coordinating ribosome biogenesis with cell cycle progression. In human, it is composed of Pes1, Bop1, and WDR12; in Saccharomyces the proteins are known as Nop7p, Erb1 and Ytm1 respectively. (Gene Ontology, GO_0070545)
